# positive regulation of translation

Organism: Mus musculus
Source: Gene Ontology annotations
Aspect: biological process
Evidence codes: IBA biological aspect of ancestor; IDA direct assay; IEA electronic annotation; IMP mutant phenotype; ISO sequence orthology; ISS sequence or structural similarity

Any process that activates or increases the frequency, rate or extent of the chemical reactions and pathways resulting in the formation of proteins by the translation of mRNA or circRNA.

Genes annotated directly (31):
- Barhl2 (BarH like homeobox 2): acts upstream of or within, IMP PMID:12657654
- Cpeb3 (cytoplasmic polyadenylation element binding protein 3): involved in, IDA PMID:22153079; IMP PMID:26074003; IDA PMID:26074071
- Eif4g3 (eukaryotic translation initiation factor 4 gamma, 3): acts upstream of or within, IMP (positively regulates translation; has input Hspa2) PMID:20430745 | involved in, IDA (part of spermatid development) PMID:35951695
- Eif6 (eukaryotic translation initiation factor 6): involved in, IMP PMID:26383020
- Elavl1 (ELAV like RNA binding protein 1): acts upstream of or within, IDA PMID:21613615; IMP PMID:21613615; ISO PMID:21613615
- Fmr1 (fragile X messenger ribonucleoprotein 1): involved in, IMP PMID:19166269; ISS; IBA; IEA; 1 more
- Fxr1 (FMR1 autosomal homolog 1): involved in, IDA PMID:35951695; IBA; IEA; ISO
- Fxr2 (FMR1 autosomal homolog 2): involved in, IBA
- Guf1 (GUF1 homolog, GTPase): involved in, IBA; IEA
- Krt17 (keratin 17): involved in, IMP PMID:16710422
- Larp1 (La ribonucleoprotein 1, translational regulator): involved in, IBA
- Larp4 (La ribonucleoprotein 4): involved in, IBA; IEA; ISO
- Larp4b (La ribonucleoprotein 4B): involved in, ISS; IBA; IEA; ISO
- Lin28a (lin-28 homolog A): acts upstream of or within, IDA PMID:17473174
- Mettl14 (methyltransferase 14, N6-adenosine-methyltransferase subunit): acts upstream of, IDA (has input Myb; part of negative regulation of hematopoietic progenitor cell differentiation; has input Myc; part of negative regulation of hematopoietic progenitor cell differentiation) PMID:29290617; ISO
- Mettl5 (methyltransferase 5, N6-adenosine): involved in, IMP PMID:32217665; IMP PMID:32783360; IEA; ISO
- Mir466l (microRNA 466l): acts upstream of or within, IDA PMID:20410487
- Mtor (mechanistic target of rapamycin kinase): acts upstream of or within, ISO | involved in, ISO; IEA
- Niban1 (niban apoptosis regulator 1): involved in, IMP PMID:17588536
- Nsun5 (NOL1/NOP2/Sun domain family, member 5): involved in, ISS
- Pink1 (PTEN induced putative kinase 1): involved in, IMP (has input Hif1a) PMID:24553947
- Prkdc (protein kinase, DNA activated, catalytic polypeptide): involved in, IMP PMID:32103174
- Prr16 (proline rich 16): involved in, ISS; IBA; IEA; ISO
- Rbm4 (RNA binding motif protein 4): acts upstream of or within, IDA PMID:17264215
- Rbms3 (RNA binding motif, single stranded interacting protein): acts upstream of or within, IDA PMID:22372950
- Rpl5 (ribosomal protein L5): involved in, IBA; ISO
- Serp1 (stress-associated endoplasmic reticulum protein 1): acts upstream of or within, IMP PMID:16415102
- Ssb (small RNA binding exonuclease protection factor La): involved in, IBA
- Tarbp2 (TARBP2, RISC loading complex RNA binding subunit): acts upstream of or within, IMP PMID:10369260
- Wapl (WAPL cohesin release factor): acts upstream of or within, IDA (occurs in oocyte; has input Bub3) PMID:32284991; IMP (occurs in oocyte; has input Bub3) PMID:32284991
- Ythdf1 (YTH N6-methyladenosine RNA binding protein 1): involved in, IDA PMID:30401835; IDA PMID:30728504; IDA PMID:30843071; ISS; 2 more

Genes annotated directly: involved in, ISS; ISO (6):
Cirbp, Abcf1, Mettl3, Ddx3x, Rbm3, Hnrnpd

Genes annotated directly: involved in, ISO (23):
Otud6b, Eif4a3l1, Syncrip, Hnrnpl, Cdk4, Ddx39b, Mapk3, Eif4a3, Pabpc1l, Il6, Npm1, Eif4a3l2, Pld1, Thbs1, Akap6, Cyp1b1, Eif4g2, Ptafr, Prmt1, Cpeb1, Ep300, Mapk1, Ptk2b

Genes annotated directly: involved in, IEA; ISO (12):
- Ago2 (argonaute RISC catalytic subunit 2)
- Bcl3 (B cell leukemia/lymphoma 3)
- Csde1 (cold shock domain containing E1, RNA binding)
- Eif3e (eukaryotic translation initiation factor 3, subunit E)
- Ogt (O-linked N-acetylglucosamine (GlcNAc) transferase (UDP-N-acetylglucosamine:polypeptide-N-acetylglucosaminyl transferase))
- Plxnb2 (plexin B2)
- Poldip3 (polymerase (DNA-directed), delta interacting protein 3)
- Rps27l (ribosomal protein S27-like)
- Rps4x (ribosomal protein S4, X-linked)
- Rps6kb1 (ribosomal protein S6 kinase B1)
- Upf3a (UPF3 regulator of nonsense transcripts homolog A (yeast))
- Upf3b (UPF3 regulator of nonsense transcripts homolog B (yeast))

Genes annotated directly: involved in, ISO; IEA (4):
Ucn, Eif2b5, Itga2, Eef2

Genes annotated directly: involved in, IEA (4):
Ctif, Mif4gd, Pcbp1, Tifab

Genes annotated directly: acts upstream of or within, ISO (8):
Fbxo4, Gsk3b, Ins1, Usp5, Samd4, Fbxw8, Ins2, Rbx1

Genes annotated directly: involved in, ISS; IEA; ISO (8):
- Eif4a1 (eukaryotic translation initiation factor 4A1)
- Erbb2 (erb-b2 receptor tyrosine kinase 2)
- Nat10 (N-acetyltransferase 10)
- Pcif1 (phosphorylated CTD interacting factor 1)
- Pym1 (PYM homolog 1, exon junction complex associated factor)
- Tent5b (terminal nucleotidyltransferase 5B)
- Ythdf3 (YTH N6-methyladenosine RNA binding protein 3)
- Zcchc4 (zinc finger, CCHC domain containing 4)

Further genes annotated to more specific terms (78):
Akt1 Akt1s1 Akt2 Atxn3 Boll C1qbp Cdk5rap1 Cnbp Coa3 Dazl Depdc5 Dhx29 Dhx36 Dhx9 Dnajc3 Eif2ak4 Eif2b1 Eif2b2 Eif2b3 Eif2b4 Eif4g1 Fastkd2 Fastkd3 Gm55359 Gm58354
Gpr155 Habp4 Hnrnpu Igf2bp1 Jmjd4 Khdrbs1 Lamtor1 Mettl8 Mpv17l2 Nck1 Nck2 Nfat5 Ngrn Nprl2 Paip1 Piwil2 Pkm Pkp1 Ppp1r15a Prkaa1 Prkaa2 Prkch Prrc2a Prrc2b Rheb
Rmnd1 Rnf152 Rps6kb2 Rptor Rpusd3 Rpusd4 Rraga Rragc Rxra Samtor Secisbp2 Sh3bgrl Slc6a6 Smyd5 Taco1 Tbk1 Tnf Trmt10c Trub2 Tsc2 Uhmk1 Uqcc2 Usp16 Usp4 Wdr24
Ybx1 Ythdf2 Ywhag

Identifier: GO:0045727
Synonyms: positive regulation of protein anabolism; positive regulation of protein biosynthesis; positive regulation of protein biosynthetic process; positive regulation of protein formation; positive regulation of protein synthesis; up regulation of protein biosynthetic process
Parent terms: is a regulation of translation; is a positive regulation of gene expression; is a positive regulation of protein metabolic process
Regulates: positively regulates translation
Child terms with annotated genes: positive regulation of translation in response to stress (8); positive regulation of translational elongation (3); positive regulation of translational fidelity (1); positive regulation of translational termination (1); positive regulation of translational initiation (51); positive regulation of mitochondrial translation (19); positive regulation of cytoplasmic translation (16)
